# BIOCARTA_PKC_PATHWAY

Organism: Homo sapiens
Source: MSigDB C2, Enrichment Map gene sets

Genes (6):
PRKCA NFKBIA PLCB1 PRKCB NFKB1 RELA
